Set: molecular transducer activity
Species: Homo sapiens
Database: Harmonizome dataset GO Molecular Function Annotations 2015
Description: The molecular function that accepts an input of one form and creates an output of a different form. (Gene Ontology, GO_0060089)
Link: http://amigo.geneontology.org/amigo/term/GO:0060089
Set type: molecular function

Genes (1800):
LDLR, TNFRSF19, ADORA3, GRIK2, TRHR, OR51G1, TNFRSF9, SEMA3A, P2RY8, P2RX6, HTR5A, NPAS1, CNTNAP1, SSC4D, OR6C75, OR5AS1, CXCR6, GPR82, OR2M3, TRPV1, GABRB1, MRGPRX1, ACKR5, GPR17, TAS2R14,
P2RY14, RYK, NFAM1, TAS1R1, ADRB2, CSF1R, CLEC5A, SORL1, MTNR1B, OR2C3, MAPK10, S1PR1, GPR101, PTGDR2, ADGRG2, AGTR1, TAS2R38, PAQR3, IL1R2, OR10G3, CCR1, SSTR5, OR8B12, DCLK1, NTRK1,
GPR37L1, KRT17, OR12D3, CALCR, GPR26, F2RL3, NMBR, OR4K5, MUL1, LEPR, P2RX7, AHRR, TINAGL1, BDKRB2, SEMA6D, TNFRSF10A, MRGPRE, OR9I1, GNAQ, OR2F1, EBP, TAAR5, FSHR, CD80, IL2RB,
STAT3, OR4D5, OR2T3, FZD4, SEMA6C, GRIK4, OR5K1, SCARB1, OR2V1, GRM4, GNG7, GRIN3A, GRIK3, OR10A7, GNAS, KCNH7, GNAT1, GFRA4, OR2AK2, ITGB3, PLCB4, OR13G1, CD163L1, OR14C36, OR2T4,
PLCD3, DRD4, EPHA4, MS4A2, MAP2K6, OR51E1, AHR, MCHR2, CRCP, OR9G1, FFAR2, OR3A2, SEMA4G, MC5R, IFITM1, ADGRB1, ARNT2, OR6C6, MAPK11, MAP3K1, ACVRL1, OR10G9, MIB2, TAOK3, HCAR2,
FFAR1, OR10Z1, DRD2, FKBP1A, TACR1, ERBB4, FOLR1, OR52N1, TRIM5, HMOX1, OR11H2, CXADR, HYAL3, IL6ST, CSF2RA, NEK4, TRPV4, ESR1, PTGER2, KIT, OR10A6, XCR1, MAP3K12, OR5B3, GNG8,
SBSPON, GNA13, GNG13, OR11A1, HAVCR1, STRA6, GPR146, MAP3K21, OR52K1, MED17, OR10S1, OR2T35, CLOCK, NPTN, OR5A1, ADGRF3, UTS2R, HLA-DQB1, SIGMAR1, SLK, CRKL, OR8H1, CD27, KCNH3, LOXL2,
GPR33, DERL1, OR10A5, TAS2R4, NECTIN1, OR10H5, OPRM1, TAS2R30, FCGR1BP, OR4C13, PGLYRP2, ROBO2, OR7D4, RRH, BTLA, SSTR1, OR5A2, GABRB2, ROBO1, UNC5C, OR51I2, PAX8, OR10AG1, NOTCH1, FZD10,
CLEC4A, MED14, OR2L13, OR6C1, GPR22, CD163, HLA-DRB3, RXRB, RNF139, LPAR3, CELSR2, GPR35, FKBP3, STAB1, OR2H1, OR10V1, CHRNG, PTCHD4, CD3G, OR4A5, OR51B6, ADRB1, IL17RB, SMAD3, DMBT1,
NR2E1, ANTXR1, ICAM1, TPRA1, IL17RE, HTR1D, OR52H1, TLR2, GABRA5, OR2Z1, MC2R, MRGPRX3, FZD9, HLA-DOB, NR3C1, P2RY12, OR2H2, OR2M7, CD79B, CRHR2, TLR3, OR2V2, NPY2R, SEMA5A, IL12RB1,
VLDLR, SEMA7A, OR10J5, ADORA1, IL31RA, KIR3DL1, EFEMP2, OR4C11, OR8G1, MAP3K11, CAPN3, MAP4K1, TLR6, PKP1, ITGB1, CD160, PPM1A, OR6C74, OR6A2, PKD2L1, CHRNB4, GNG11, TAS2R31, KIR2DL1, ACVR1,
SMAD2, PAK1, SLAMF6, NPFFR1, FGFR1, SECTM1, IL1R1, EPHA5, CNR1, LILRA3, AKAP13, GABRR3, TNFRSF8, TGFBR2, TAOK1, RGR, NR2F6, M6PR, OR8I2, GPR39, TNFRSF4, GPR21, OR8D4, GRM3, CD8B,
GNGT1, OR6Q1, MAP4K4, NECTIN2, TNFRSF1A, FLT1, OGFR, OR5H6, HLA-DRA, MMD, ADORA2B, S1PR3, TMPRSS2, TAS2R1, OR2T10, OLR1, OR2A4, PDGFRL, MAP3K7, P2RX5, GPER1, OR10K1, OR6B1, CLEC1B, MAPK14,
ADGRD2, ADGRE1, TNPO3, OR6C76, STRADA, SORCS3, LEF1, BMPR1B, EFEMP1, FLRT2, MAPK13, GNAT3, TAS2R20, OR2AG2, NPAS2, HYAL2, MRGPRF, OR5B21, BRD8, OPN5, BCAM, RRBP1, B9D1, SEMA6A, GPR84,
GRIK1, GFRA1, ADRA2B, OR7A10, GABRR2, LTBP1, F2RL1, OR51F2, CD4, TAAR8, NGFR, GRM7, GNG5, NR1I2, ADGRA3, GNB5, SEMA4C, GRIN2A, RXFP3, OR51S1, OR4S2, UNC13B, TAS2R8, OR5K2, JMJD6,
OR56A3, OR6P1, SEMA4D, OR52K2, MCHR1, LPAR5, SBK2, CASS4, MARCO, VIPR2, ADGRG4, FST, PPP4C, GPBAR1, OR13C4, RTN4RL1, AVP, OR13J1, OR6N1, HRH3, PRLHR, TMPRSS4, BTN1A1, P2RY6, OR9G4,
PPARD, SYK, CHKA, KIR3DS1, TAAR6, PGLYRP4, MAPK15, GPR157, AOC1, LILRA1, FZD7, ADRA2A, PGR, IL12RB2, GPR50, GPR18, OR5AR1, GPR153, PTGER3, OR4C16, ADGRG1, OR1D2, OR7E24, TAS2R13, PLCD4,
EPHB6, TRADD, IFNAR1, COPS2, HIF3A, NLGN1, CR1, GPRC5A, OR5V1, GNG3, OPRK1, CD7, OR51T1, OGFRL1, AMFR, GRIN2D, OR4N5, STAT1, OR52N2, SDC4, STAT5B, OR13F1, NR1I3, CCR4, OR1B1,
SIVA1, MAP2K3, PER1, OR1C1, RGS12, CHRM4, OR4K14, SMAD1, TBL3, ARF1, OR52J3, CMKLR1, JUP, KCNH8, MAP3K3, VN1R1, ADCYAP1R1, PLXNB1, ADGRG6, CLEC2D, AMHR2, ADGRE5, ACVR1B, TSPO, GPR176,
GPRC5D, CHRM5, TAS1R2, OPN3, MAP3K10, MAS1L, OR1A1, GPR52, CD44, NFKBIB, TLR10, FLRT1, OR8D2, KCNH1, PPFIA1, INTS6, TNFRSF10C, CRIM1, GNG12, OXTR, CR2, SLC44A2, PKHD1, PTCH2, OR51D1,
EGFR, MAP3K8, GPR6, NLK, GRIA4, OR5P2, IL17RC, OR13C9, GNG4, GABBR2, OR1J2, SV2A, ACKR3, PLCB3, EDA2R, CNTLN, OR2B2, SCTR, OR52E2, CD300C, ADGRA1, OR51B4, ERBB3, KIR2DL3, MERTK,
GALR2, OR2T29, IL27RA, OXGR1, SMAD6, OR1L3, HCRTR1, MED16, ITPR1, SLC22A17, FLT3, IRS1, HCAR1, AVPR2, AGTRAP, TREM1, OR6M1, MOS, NMUR1, IL13RA1, TAS2R3, OR4F21, MAP3K9, ADORA2A, PER2,
MINK1, KLRC1, PTPRZ1, NMUR2, GPRC6A, LRRN2, OR5AC2, OR52E4, TAS2R16, OR7C1, OR4S1, IRAK1, SCARA5, SEMA3G, OR2D3, ITGB3BP, TRAIP, CHRNA3, SIM1, OR10X1, OR6C70, RAPGEF2, OR3A1, GABRD, VAPA,
OR56A1, CBL, NRXN3, HCAR3, TMEM123, NLGN2, RXRG, OMP, ITGB5, FCGR1A, TRIM38, SLC52A1, GALR1, OR2T12, ACVR2B, ASGR1, HTR2B, OR2T1, RHO, ADRA2C, PLCXD2, MAPK3, OR10Q1, TLR9, ITGB6,
OR2C1, IRS4, OR7G2, ADRA1A, CHRM3, CLDN3, NR1H2, ILK, OR2L5, CXXC5, TNFRSF10D, OR2L3, OR4K17, GPRC5B, GABRP, FPR2, OR2F2, SH2B1, ARNT, LILRB4, NDFIP2, OR11H4, IFNGR1, SMAD5, EVI2A,
SLAMF9, PTH2R, NTRK2, GRIN3B, EPHA8, DPP4, TRIM27, OR5D13, OR4A47, ABCC8, SORT1, IGF1R, OPN1SW, ITGB7, ADGRF4, NCOA3, OR6V1, TAS2R43, OR5M11, SLAMF1, OR52I1, DISP1, PGBD1, OR5H1, HTR1E,
MRGPRX2, TAAR9, OR2T8, OSMR, GRIK5, ZNF219, IL2RG, SEMA3F, LTK, TNFRSF13B, TAS2R7, FFAR4, TIAM2, LRP1B, MAPK1, OR2W1, C3AR1, OR2L2, CD93, CNR2, GABRA3, GPRC5C, THBD, TLR5, STAT5A,
NOTCH4, RGS6, PPARG, OR8U9, LSP1, FCN1, MAPK4, OR56B1, PPP1R12A, OR6C68, IL3RA, OR8D1, RHOC, CC2D1A, GHRHR, IL17RA, LTBP4, HLA-DOA, HRH4, DDR2, OR5T3, ADCYAP1, CCR10, SORCS2, LILRA2,
EDAR, PAQR7, CD36, PTCHD3, SH2B2, OR52A5, GPR85, OR10A4, PLRG1, PRSS12, OR5M1, OR4D10, OR2A2, TNFRSF6B, AR, CUBN, OR7A5, OR1J1, SUCNR1, TAS2R60, SFRP4, TAS2R10, PER3, CHRNB2, NR5A1,
OR2T11, OR5P3, ADGRF1, DISP3, GPR143, COLEC12, OR5K4, OR4K2, CMKLR2, NR1D1, PLCD1, ADGRF5, BAG1, SMAD9, CD3E, CD86, GABRQ, GPR132, RIPK2, OR4D11, GRM2, OR1L6, ADRA1D, SEMA3C, GABRB3,
IL20RA, OR4M2, TGFBR1, CNTFR, NPBWR1, FLNA, EPHB1, ADGRB2, OR1J4, GABRA2, SERPINB3, GLP1R, LRP5, TAS2R19, IL18R1, OR10H1, STK25, ENDOU, OR5T2, CUL5, ASZ1, OR13C8, OR7G3, FAS, MAP3K14,
OR2L8, OR5C1, CHRNA2, GABRA6, OR2AE1, PRMT2, CDKN1B, CCR9, PAQR4, ZP2, PTGER1, GNG2, OR1F1, QRFPR, P2RX3, GRPR, GPR141, KIR2DS1, OR51A4, FCGRT, OR4C3, LANCL1, GPR151, CD8A, PTPRN2,
MAP3K5, FGFR2, OR5H15, NPY, LRP8, TAS2R50, LY9, TRAF2, ATRNL1, GPA33, OR10A2, GPR63, PGRMC2, CLTCL1, MLNR, CCR6, MAP3K2, OR5K3, ESRRG, GPR148, TRIM55, MAP3K15, OR4L1, IL4R, ESRRA,
CD28, OR4N2, TSPAN12, OR10H3, DKKL1, GPR34, NPSR1, GPR31, OR2W5, TULP1, NPY5R, GPR27, LILRB5, TINAG, OR10H2, PLAUR, GOLT1B, DAB2, OR2T33, P2RY10, OPN4, OR5M3, TFRC, AVPR1B, IL20RB,
LAG3, ADGRA2, OR1D5, CXCL16, ECSIT, MED12, OR6C3, TRIM13, MAGI2, NCR2, OR6K3, DOK4, OR4X1, IFNGR2, HTR3E, PRKCE, PTPRO, OR52W1, OR2T27, OR4C6, PTPRU, GNAZ, GUCY1A1, SMAD7, PLCH1,
RAMP1, IKBKG, PROKR2, HRH2, PLEKHB1, SSTR4, PLXNA1, OR2K2, SLC1A5, CHRM1, HTR3B, OR6T1, MAPK6, GPR150, OR52B6, GJA1, VTN, CRY2, ADGRV1, TNFRSF11A, KIR2DL4, CTNNB1, RASGRP3, GIPR, TAS2R46,
PDE8A, CD244, GPR149, OR8B2, SHC3, GRIA3, ITGAL, OR52M1, GPR174, KISS1R, ANXA9, PTGDR, NR2C1, NR3C2, GPR88, RTN4RL2, CALCRL, NLRP6, ADGRL3, CHRNA6, SLAMF8, FGFR4, IL1RAP, NR0B2, OR5M10,
OR10J3, OR8A1, CD69, CLEC1A, ADRB3, AGER, ZDHHC13, CLDN4, PTPRG, ITGAX, OR1S1, ADGRB3, OR9A4, PTPRK, OR6B3, EDNRB, OR5B12, SLC52A2, ADIPOR2, CELSR3, IL23R, TM2D1, OR8G5, NRXN1, OR5B17,
MAP3K19, CCR7, OR6K2, OR5L2, PLXNA2, PLXND1, GPR87, DOK5, GABRE, OR2T34, OR5AN1, STRADB, OR4D6, GPR135, GPR32, TGFBR3, SCARA3, GPR25, NEO1, PIP4K2B, OR5L1, IL17RD, OR52B2, NR5A2, MRC1,
OR2T2, CD72, OPRD1, PGLYRP1, OR5D18, CNOT7, CD6, OR2M5, OR2J3, NTRK3, FFAR3, CD33, MEGF8, ADIPOR1, TNFRSF1B, OR5F1, CHRNA4, TLR8, GPR78, TAPT1, STMN1, HNF4G, ECM1, PLCL1, OR51M1,
NPAS4, FPR3, PGLYRP3, IL7R, SLC20A2, GRIN1, OR1N1, IL15RA, PAK2, IL36R, DOK2, ELP1, TACR3, OR6N2, ADGRG3, PAK4, SFRP1, TEK, IL22RA1, NEK6, NSMAF, PTGFR, INPP5K, CSF3R, OR4K1,
ADGRE3, IL33R, THRAP3, OR5T1, OR2W3, GPR162, OXER1, PROCR, IL18RAP, TMPRSS3, CLEC7A, SELENOS, GNA15, PDCD1, OR51V1, OR6X1, OR4K13, KLRB1, LHCGR, SUFU, OR1K1, TAS1R3, SH2B3, MAPK8, INSR,
OR1Q1, F2R, GNB2, PASD1, ADGRG7, PAK3, PTPRM, STAB2, GPR158, WLS, GRM6, RXFP2, CHRM2, GNB3, NR1H3, OR51I1, MRGPRX4, TSPAN6, FCGR2C, OR2B6, HLA-DQB2, ROBO4, GABRA1, OR1L8, OR10W1,
CXCR2, GMFB, OR11G2, OR8J1, GRIN2C, DRD3, FZD6, MPL, OR9K2, OR4K15, SFRP2, LY96, OR8U3, OR1G1, CELSR1, TMED4, OR1M1, FLT4, S1PR4, GABBR1, PTAFR, OR5AU1, FRZB, PTPRE, CD3D,
FGFRL1, OR2S2, TRIM54, IRS2, TNFRSF11B, HNF4A, GRM5, GRM1, ITPR2, HHIPL1, OR4F17, OR52L1, GPR83, CCR8, VN1R2, ERBB2, SEMA4F, PTGIR, ENPP2, TAS2R41, DNER, OR11H1, HTR6, ITGB2, GNAI2,
PTPRD, FGFR3, CD1D, AVPR1A, VN1R5, GRIA1, OR2B11, EPOR, IL21R, NR1D2, PTPRR, NPC1, TIE1, OR1E1, THRB, OR13D1, OR10K2, OR52E8, TNFRSF17, OR4A16, LOXL4, TNFRSF18, PLCE1, LRP6, VAC14,
SFRP5, ADGRD1, ITGB4, EPHA7, MAP3K20, OR8B3, OR1L4, CANT1, TAS2R39, CCR3, NKX3-1, LGR6, GRIN2B, HLA-DPA1, CD19, PLCH2, TNFRSF14, NISCH, GABRG3, TMPRSS15, LITAF, IL13RA2, CRHR1, OR9Q2, STK4,
TFR2, TRAM1, NR0B1, MAP4K5, GNAO1, GNA12, OR2T6, GULP1, OR52R1, GPR139, PPARA, OR10H4, PLEKHG5, GPR65, PDCL, KCNH6, LTB4R, OR6C4, IZUMO1R, TNIK, CRLF1, FLRT3, OR2A25, ARAF, CLEC4M,
SSTR2, ATP6AP2, MAP2K1, CBLC, HTR3C, PTPRF, CFI, KCNH2, CD48, AMOT, CSF2RB, HYCC1, KLRG1, OR51A7, OR8B4, OR5B2, GRM8, C5AR1, IKBKE, SSC5D, OR4A15, ZP4, PLCB2, OR56A4, OR4F5,
EFNA4, LRP1, PLXDC2, EIF2D, GNG10, OR52N5, VDR, NR2F1, MR1, FPR1, OR4F6, OR5D14, KDR, GNB4, TNK1, MET, P2RY2, OR4Q3, RAMP3, BMPR1A, LYN, RGS14, PTK2B, GPR4, SLAMF7,
SP110, SCARF2, OR1L1, RXFP4, RORC, GPR152, EPHA6, GFRA2, ESRRB, VN1R4, GRIA2, GP1BA, BRS3, CHRNE, IL10RB, DOK1, MRGPRG, PDGFRA, OR52B4, MST1R, TYROBP, PTH1R, NTSR2, GPR75, CD55,
CHRNA5, DKK1, OR13C5, PLCG2, OR51A2, OR2Y1, TMPRSS13, NRP1, NOTCH2, XPR1, ABCA7, TRIM63, LOXL3, CCR5, CXCR1, OR2A12, ACKR4, GPR3, ADGRG5, CYSLTR1, AGTR2, CD74, MAPKAPK5, NTSR1, SLC20A1,
NRP2, OR7D2, OR2T5, OR1A2, SEMA3B, PTPRS, RTN4R, BCAR1, PLXDC1, SELE, HYAL1, THRA, MTNR1A, OR10R2, ENPP1, OR2AG1, OR4D1, FCER1G, ECT2, MAPK9, OR2J2, OR51L1, MALT1, OR8K3, OR4D2,
IFNLR1, OR13C3, PAK6, DRD1, LPAR6, TAOK2, LGR4, MRGPRD, FZD3, OR51G2, OR5D16, NLGN3, IFNAR2, LILRB1, GNA14, YARS1, SUSD2, SMO, OR7C2, OR13A1, CRY1, OR2G6, NLGN4Y, OR8K1, OR3A3,
FZD2, RGS7, GYPA, NRK, OR14A16, LPAR4, RARA, P2RX4, CSPG4, CREBBP, FZD5, GPR55, NPBWR2, OR2G3, ACKR1, LRP12, OR11L1, EPHB3, TFG, EPHA10, ITGB8, F3, CHRNA1, TACR2, EDNRA,
P2RY4, BAG4, EPHB4, RAMP2, OR5M9, NR4A3, GNB1, PTPRA, GRID2, CD2, EFNB3, MC3R, CX3CR1, NPR3, OR4X2, OXSR1, CCKBR, LRPAP1, GPR156, ERG, OR4C15, ITPR3, KCNH5, IL10RA, SSTR3,
ASGR2, TMEM101, OR10G7, ITGA2, DRD5, OR10G4, EPHA1, GRID1, GNGT2, SEMA4A, PTGER4, IL11RA, OR52E6, OR10P1, OR6S1, RXFP1, OR5M8, P2RX2, BRAF, CD5, MAPK7, PLXNA3, OR10A3, PLK2, GLP2R,
OR8U1, CD46, KLRC3, SHISA5, P2RX1, IL12B, PAQR5, ABCA1, TREML2, BMAL2, BMAL1, RGMB, GPR160, OPRL1, PLCZ1, OR2B3, OR5I1, CXCR4, GUCY1B1, TLR7, PLCB1, LYVE1, MAVS, IL1RAPL2, P2RY11,
ESR2, TMIGD2, NR6A1, OR4M1, S100A9, GPR142, OR51Q1, OR8B8, MC1R, PVR, PSD, OR4D9, INSRR, GPR119, IL2RA, PRLR, IL22RA2, MAP4K3, DAXX, IL5RA, EPHB2, OR52N4, ANTXR2, TRAF3, SIGLEC7,
PLXNB3, S1PR5, OR2AT4, RET, CCRL2, GPR62, PRG4, PLCG1, LGALS3BP, MAPKAPK2, OR11H6, CD300A, OR5AP2, EEF1D, ALK, OR52D1, EPHA3, OR6C2, NGF, MAP4K2, GFRA3, CD79A, ITGA11, OR12D2, HTR1A,
TRAF5, TLR4, PKHD1L1, NPAS3, EPHA2, OR1E2, CASR, S1PR2, FCER1A, HJV, RARG, TGFB2, TLR1, TMEM9B, TUB, RGS9, ADGRL1, GP6, OR5AK2, BST2, BDKRB1, OR13C2, OR13H1, PTTG1IP, STAT2,
ACE2, PLXNA4, CHRNB1, SCARF1, ROR1, ADGRL2, NCR1, OR51B2, HTR1B, GABRG2, LGR5, BMPR2, OR5W2, LIFR, ATP2C1, NR2F2, LGALS9, OR51E2, PLXNB2, GUCY2D, PDGFRB, OR9Q1, TYRO3, ANTXRL, OR1S2,
ROR2, LTB4R2, GALR3, OR10J1, PTPRB, ADRA1B, RIPK3, GABRA4, ENG, OR14J1, TMPRSS5, NPR2, CD247, OR2D2, EPAS1, HTR3D, GPR15, RARB, TAAR1, OR7A17, OR2G2, CD40, CXCR5, GNAI1, ADGRL4,
GPR12, STAT6, SEMA3E, RXRA, MED30, OR5H2, SIGLEC8, TNFRSF10B, STAT4, OR5J2, ELOVL4, OR4C12, OR2A5, ANPEP, KCNH4, AIP, NR4A2, NPR1, GPR183, SORCS1, TIAM1, ACVR2A, CXCR3, OR6F1, GNAT2,
SEC62, OR52I2, NPY1R, CTSH, ITGAV, NR1H4, GNRHR, SLC35B2, TAS2R9, ENPP3, GPR45, PTCHD1, PAQR8, LPAR2, GNAI3, GNA11, TAAR2, OR6B2, VOPP1, HCRTR2, MAPKAPK3, F2, TACSTD2, OR6C65, CBLB,
PTK2, GPR61, HIF1A, OR10AD1, ADGRF2P, ROS1, CCR2, SIM2, IL6R, OR5H14, GPR20, PGAM5, GPR179, PLXNC1, IGF2R, KLRC2, ATRN, OR10T2, OR4B1, DAG1, PDE8B, RGMA, OR56B4, CD5L, GHSR,
IGSF1, PAQR9, DDR1, ILDR1, OR2A14, RORA, CD84, MAP3K13, NR2C2, ABCC9, MED13, OR4C46, NPFFR2, C18orf32, OR10C1, OR7G1, OR2AP1, GNAL, SEMA5B, PTCH1, PLCXD3, STK3, CCKAR, GPR161, P2RY13,
LPAR1, NPC1L1, VIPR1, HRH1, OR2M2, OR1I1, MSR1, MAPK12, STK24, OR10G8, OR8S1, TICAM1, MED24, HTR3A, OR1N2, NCOA1, CD47, HTR2A, MUSK, IGSF6, MAP3K4, BMX, MAS1, LRP5L, SEMA6B,
STK39, NCOA2, GUCY2F, HLA-DQA2, PLCL2, PROKR1, C5AR2, CLEC4E, P2RY1, OR4F4, AXL, RGS11, OR8H2, PTPN6, EFNA3, OR11H12, SEC63, GP1BB, NLGN4X, PKD1L3, ZP3, OR56A5, TREM2, OR2M4, TOLLIP,
SMAD4, NR2E3, ZDHHC17, OR8H3, MIER1, KRT1, SEMA3D, OR4P4, GPR37, OR6Y1, GABRR1, PTPRC, MED1, TAS2R40, PPP5C, FZD8, CD24, HPGD, ACKR2, TNFRSF25, HTR2C, GABRG1, STK10, ACVR1C, HTR4,
OR52A1, MED4, EBI3, RAF1, HTR1F, OR8J3, CYSLTR2, APOBR, GAB1, MAP3K6, TSHR, ADGRE2, OR51B5, NDFIP1, CD14, DCC, PAK5, TBXA2R, GPR19, PAQR6, OR8K5, OR4F15, TAS2R5, F2RL2, KL,
AXIN1, APOL3, KLRD1, GPR173, LGALS1, NR4A1, MC4R, HTR7, KLRF1, RPSA, OR9A2, GCGR, PASK, GHR, MCC, GPR171, OR6K6, LOC102725035, IL9R, GPR68, APLNR, FZD1, PIGR, SCARB2, OR14I1
